glutamate 5-kinase activity
Bos taurus, Gene Ontology annotations

Catalysis of the reaction: L-glutamate + ATP = L-glutamyl 5-phosphate + ADP + H+.

Identifier: GO:0004349
Parent terms: is a phosphotransferase activity, carboxyl group as acceptor; is a amino acid kinase activity
Aspect: molecular function
Evidence codes: IEA electronic annotation

Genes annotated directly (1):
- ALDH18A1 (aldehyde dehydrogenase 18 family member A1): enables, IEA
